Organism: Homo sapiens
Source: Harmonizome dataset HMDB Metabolites of Enzymes
Set type: metabolite
Association: protein-metabolite associations by manual literature curation
Measurement: association by literature curation

Genes (34):
APOA1, CEL, APOE, DGAT1, LIPE, PLB1, APOB, PNLIPRP1, MOGAT3, P4HB, PNLIPRP2, MTTP, SLC27A1, CPT2, LIPF, LPL, LIPG, LIPC, CPT1A, APOA4, PNPLA3, CETP, DGAT2, CD36, APOC3,
PNPLA4, MGLL, MOGAT2, PNLIP, CPT1B, APOA5, CES1, MOGAT1, LIPA

Gene list: TG(20:1(11Z)/22:6(4Z,7Z,10Z,13Z,16Z,19Z)/20:3(5Z,8Z,11Z))
Link: http://www.hmdb.ca/metabolites/HMDB50833
